Organism: Homo sapiens
Source: Harmonizome dataset HMDB Metabolites of Enzymes
Set type: metabolite
Association: protein-metabolite associations by manual literature curation
Measurement: association by literature curation

Genes (34):
PNPLA3, MOGAT2, LPL, PNLIP, MOGAT3, PLB1, P4HB, MOGAT1, PNPLA4, CES1, PNLIPRP2, CPT1B, LIPA, CPT2, APOC3, APOA4, APOA5, APOB, LIPF, LIPG, LIPE, APOA1, APOE, CD36, SLC27A1,
CPT1A, DGAT1, LIPC, MGLL, CEL, PNLIPRP1, DGAT2, MTTP, CETP

Gene list: TG(20:1(11Z)/18:3(6Z,9Z,12Z)/22:5(7Z,10Z,13Z,16Z,19Z))
Link: http://www.hmdb.ca/metabolites/HMDB50620
